TFE3 (transcription factor binding to IGHM enhancer 3)
Homo sapiens, ChEA3 tissue library, pancreas

Content: genes co-expressed with the factor in samples of this tissue

Co-expressed genes (300):
OTUD5, ARAF, MEN1, PTPN23, PACS1, CTIF, DVL3, CHMP1A, TAB1, RUSC2, E2F4, KCTD17, RIPOR1, LDB1, ATG9A, RELA, NELFB, SGSH, ZNF282, SLC12A4, CNPPD1, FPGS, MAPK7, KRABD3, RFX1,
SF3A2, SELENON, CIZ1, USP21, UBA1, WDR81, GPR137, MIER2, ZYX, NLRX1, VAC14, SCAMP4, TBC1D10B, SH3BP5L, KLC2, TESK1, MLLT1, SF1, MED16, ARHGEF17, FBRS, NDOR1, SYDE1, CDK9, FHL3,
HGH1, ATN1, BOK, RFNG, LAMB2, BORCS8-MEF2B, GRINA, ATXN2L, EDC4, CRTC2, SH3GL1, INPP5E, SLC39A13, TBKBP1, PRKCSH, USP20, ERF, TEAD3, HSF1, XAB2, ARHGAP39, CTDSP1, WDR24, SIX5, PIP5K1C,
EML3, FLOT2, BTBD2, TBC1D25, RAVER1, FRS3, INPPL1, LZTS2, ST6GALNAC6, CHERP, SORBS3, XRCC3, LRSAM1, NAB2, DAGLB, RAB1B, RAB3IL1, RAB11FIP3, PSKH1, DCAF15, PPRC1, GSK3A, SMPD4, MED25, SMG5,
SKI, POLRMT, EVI5L, TAF6, AGAP3, BAP1, MYO1C, CASKIN2, FZR1, PIK3R2, PLD2, MAP3K11, ANAPC2, KIFC3, RNF123, GTPBP6, MAP4, TMEM161A, RANGAP1, RPAP1, RNF44, MED24, ARHGDIA, FIZ1, ZNF142,
SIN3B, CAPNS1, MAZ, MAPK3, DENND4B, BAG6, PELP1, CCDC120, CLCN7, ZNF335, PNPLA6, MARK2, ZBTB47, TRAF2, PTDSS2, REXO1, WDTC1, FHOD1, ZNF653, CIC, CCDC22, WIZ, RANBP3, KMT2B, MMS19,
SRC, ATG2A, ULK1, NCKAP5L, TSPAN17, USP19, SLC19A1, POLL, IQSEC2, MED12, PHLDB1, GPS1, SRF, EEFSEC, TAF6L, ZNF408, PRR12, PIAS3, SCYL1, MBD3, CARD10, SUFU, SCAP, USP35, ZDHHC8,
ZNF358, UCKL1, ABHD17AP1, ZNF768, FKBP8, STK25, ATP13A2, HDAC7, CARM1, SAMD1, MAN2B1, NOC4L, SCARF2, PPIL2, MINK1, PCBP4, PIGQ, SNX33, ABL1, TUT1, TOP3B, SPINDOC, BCAR1, PTBP1, MRTFA,
MOGS, TMEM256-PLSCR3, PRICKLE3, PCIF1, AP1B1, MAST2, CNOT12, NFKB2, ZER1, ZNF777, UPF1, SH3GLB2, STK11IP, PRMT7, CORO1B, KDM5C, LZTR1, AKT1, PKN3, MED15, NELFA, RNF31, OSBPL5, TRMT61A, ELK1,
SIRT6, TRAPPC14, NAA80, IL11RA, LMF2, HECTD3, PHRF1, SETD1A, INO80E, PKN1, PACS2, GALNS, RNPEPL1, TBCD, SFXN3, LEMD2, SGTA, TRIM3, PRR14, BOP1, SNAPC4, TPRN, IL4R, INTS15, PEA15,
ZNF219, ZMIZ2, CRAMP1, ELL, HGS, ZNF574, FAAP100, PEX14, ACTR1B, SPOUT1, TRAF7, TUBGCP2, TMEM250, RPS6KA4, FGD1, MAF1, INTS11, FBXW5, NLGN2, PTPA, CDK16, TBC1D13, AP2A1, CSNK1G2, SRRT,
SYVN1, POFUT2, FLYWCH1, AHDC1, TSC2, GGA3, FHIP2B, QARS, TEPSIN, CRAT, STK11, CNOT3, TTC31, KIAA0930, PGAP6, DDX41, DLGAP4, FHIP1B, SEMA4C, ZNF213, MARVELD1, NAA60, TRMT2A, PFKL, TRIM47
